Organism: Homo sapiens
Source: Harmonizome

IL36RN, LTF (antifungal humoral response; An immune response against a fungus mediated through a body fluid. An example of this process is the antifungal humoral response in Drosophila melanogaster. (Gene Ontology, GO_0019732))
IFT88 (epidermal stem cell homeostasis; Any biological process involved in the maintenance of the steady-state number of epidermal stem cells within a population of cells. (Gene Ontology, GO_0036334))
SNCA (positive regulation of peroxidase activity; Any process that activates or increases the frequency, rate or extent of peroxidase activity. (Gene Ontology, GO_2000470))
AGT, TCF7L2 (catenin import into nucleus; The directed movement of a catenin protein from the cytoplasm into the nucleus. (Gene Ontology, GO_0035411))
ABL1, ABL2, CD276, CARMIL2, VTCN1 (positive regulation of interleukin-2 secretion; Any process that activates or increases the frequency, rate or extent of interleukin-2 secretion. (Gene Ontology, GO_1900042))
NUDT12 (nad catabolic process; The chemical reactions and pathways resulting in the breakdown of nicotinamide adenine dinucleotide, a coenzyme present in most living cells and derived from the B vitamin nicotinic acid; catabolism may be of either the oxidized form, NAD, or the reduced form, NADH. (Gene Ontology, GO_0019677))
GLI3 (lateral ganglionic eminence cell proliferation; The multiplication or reproduction of lateral ganglionic eminence cells, resulting in the expansion of the cell population. (Gene Ontology, GO_0022018))
ABRAXAS2 (response to freezing; Any process that results in a change in state or activity of a cell or an organism (in terms of movement, secretion, enzyme production, gene expression, etc.) as a result of a freezing stimulus, temperatures below 0 degrees Celsius. (Gene Ontology, GO_0050826))
BMP7, CD36, FBLN5, NFE2L2, PARK7, SZT2 (regulation of removal of superoxide radicals; Any process that modulates the frequency, rate or extent of removal of superoxide radicals. (Gene Ontology, GO_2000121))
RAD21L1 (attachment of telomere to nuclear envelope)
PPARG (response to metformin; Any process that results in a change in state or activity of a cell or an organism (in terms of movement, secretion, enzyme production, gene expression, etc.) as a result of a metformin stimulus. (Gene Ontology, GO_1901558))
LRP6, TBX2 (regulation of cardiac chamber morphogenesis; Any process that modulates the frequency, rate or extent of cardiac chamber morphogenesis. (Gene Ontology, GO_1901219))
PADI1, PADI2, PADI3, PADI4, PADI6 (protein citrullination; The hydrolysis of peptidyl-arginine to form peptidyl-citrulline. (Gene Ontology, GO_0018101))
FGF10, KLHL10, SYCP2 (male genitalia morphogenesis; The process in which the anatomical structures of male genitalia are generated and organized. (Gene Ontology, GO_0048808))
SLC25A33 (mitochondria-nucleus signaling pathway; A series of molecular signals that forms a pathway of communication from the mitochondria to the nucleus and initiates cellular changes in response to changes in mitochondrial function. (Gene Ontology, GO_0031930))
BMP4 (ureter epithelial cell differentiation; The process in which a relatively unspecialized cell acquires specialized features of an epithelial cell in the urothelium. The urothelium is the epithelial tube of the ureter. (Gene Ontology, GO_0072192))
LILRB1, TNFRSF9 (negative regulation of interleukin-12 secretion; Any process that stops, prevents or reduces the frequency, rate or extent of interleukin-12 secretion. (Gene Ontology, GO_2001183))
TREH (disaccharide catabolic process; The chemical reactions and pathways resulting in the breakdown of disaccharides, sugars composed of two monosaccharide units. (Gene Ontology, GO_0046352))
HORMAD1, HUS1, HUS1B, RAD1, STRA8 (meiotic cell cycle checkpoint; A cell cycle checkpoint that ensures accurate chromosome replication and segregation by preventing progression through a meiotic cell cycle until conditions are suitable for the cell to proceed to the next stage. (Gene Ontology, GO_0033313))
CHM, CHML, FNTA, PGGT1B, RABGGTA, RABGGTB (protein geranylgeranylation; The covalent attachment of a geranylgeranyl group to a protein. (Gene Ontology, GO_0018344))
IL13, PPARG (regulation of pancreatic stellate cell proliferation; Any process that modulates the frequency, rate or extent of pancreatic stellate cell proliferation. (Gene Ontology, GO_2000229))
ETV5, ING2, ZBTB16 (germline stem cell asymmetric division; The self-renewing division of a germline stem cell, to produce a daughter stem cell and a daughter germ cell which will divide to form one or more gametes. (Gene Ontology, GO_0098728))
INHBA, INHBB, PLAT (positive regulation of ovulation; Any process that activates or increases the frequency, rate or extent of ovulation, the release of a mature ovum/oocyte from an ovary. (Gene Ontology, GO_0060279))
EZH2, FZD7, IGF1, WNT7A (maintenance of cell number; Any process by which the numbers of cells of a particular type in a tissue are maintained. (Gene Ontology, GO_0098727))
NAA20, NAA30, NAA60, NAT16 (n-terminal peptidyl-methionine acetylation; The acetylation of the N-terminal methionine of proteins to form the derivative N-acetyl-L-methionine. (Gene Ontology, GO_0017196))
BIN3, GTPBP8 (barrier septum assembly; The assembly and arrangement of a septum that spans the plasma membrane interface between progeny cells following cytokinesis. The progeny cells that form a barrier septum are not able to exchange intracellular material. (Gene Ontology, GO_0000917))
ADK, AK9 (purine deoxyribonucleoside triphosphate biosynthetic process; The chemical reactions and pathways resulting in the formation of purine deoxyribonucleoside triphosphate, a compound consisting of a purine base linked to a deoxyribose sugar esterified with triphosphate on the sugar. (Gene Ontology, GO_0009216))
LARS1, LARS2 (leucyl-trna aminoacylation; The process of coupling leucine to leucyl-tRNA, catalyzed by leucyl-tRNA synthetase. In tRNA aminoacylation, the amino acid is first activated by linkage to AMP and then transferred to either the 2'- or the 3'-hydroxyl group of the 3'-adenosine residue of the tRNA. (Gene Ontology, GO_0006429))
SORD (sorbitol catabolic process; The chemical reactions and pathways resulting in the breakdown of sorbitol (D-glucitol), one of the ten stereoisomeric hexitols. It can be derived from glucose by reduction of the aldehyde group. (Gene Ontology, GO_0006062))
EGLN1, RACK1, MAPK7, RAPGEF3 (regulation of purine nucleotide catabolic process; Any process that modulates the frequency, rate or extent of the chemical reactions and pathways resulting in the breakdown of purine nucleotides. (Gene Ontology, GO_0033121))

Collection: GO Biological Process Annotations 2015
